Organism: Homo sapiens
Source: Enrichr library Rare Diseases GeneRIF ARCHS4 Predictions
Set type: genes associated with a disease
Resource: https://www.ncbi.nlm.nih.gov/gene/about-generif

Genes (200):
SMYD1, TANC1, GATA5, SLC41A1, MYH7, ARHGAP42, CDH11, SORBS2, LMO7, ITGB1, MYOM2, SYNPO, CTNNA3, MAP4, GNG12, THSD4, COL5A1, CGNL1, GPC1, LAMA2, ACTN2, KIF1C, RBM24, STYXL2, PRSS44P,
LAMA4, LDB3, P3H2, TEAD1, HHATL, JCAD, TOM1L2, LMOD2, COL4A5, CALU, HDLBP, SCN5A, HSPB3, LAMC1, ITGB1BP2, POPDC2, NFE2L1, MMP15, CSDC2, LTBP1, TSPAN9, SIPA1L2, CACNA1C, CMYA5, SNTA1,
TBX20, PDLIM5, TPM1, MYL7, UACA, AMOTL1, CSRP3, SMAD6, NPPB, NPPA, PLN, LRRC10, KANK2, SLC25A4, KIF13A, MYLK3, ADPRHL1, MYOCD, NUDT4, CHST3, MYZAP, NEXN, HRC, SRL, PLEKHA7,
SMPX, HSPB7, RHOBTB3, PGM5, ATP2B4, BMPR2, MXRA7, PDE4DIP, AFF4, COL4A2, SLC8A1, TTN, FZD4, ADAMTS1, FERMT2, LIFR, COL5A2, CASQ2, MYO18B, PDZRN3, POPDC1, FHL2, JPH2, ADCY5, ZBTB47,
MYL9, HTRA3, SYNPO2L, PTPRM, LAMB1, GATA6, MYH7B, MYOM1, SAMD4A, KIF26B, CRIP2, FABP3, TNNI3, PPP1R12B, PPFIBP1, FITM1, FSTL1, FKBP9, PALM2AKAP2, GASK1B, SETD7, HEG1, TBX3, PPIC, MYBPC3,
NEK7, MLIP, MYOZ2, GATA4, LIMS2, RYR2, NPY6RP, ANKRD1, CORO6, HSPG2, PPP1R13B, ALPK3, CHRM2, PALLD, MYH6, HAND2, EXOC6B, PARVA, RP11-415I12.2, INHA, GYS1, CRIM1, DLC1, OGDH, GJA3,
NID2, CORIN, MFN2, PRSS42P, SPEG, UNC45B, NEBL, FBN1, FHOD3, OBSCN, ALPK2, SLC27A6, AC013461.1, IL6ST, AGL, CCDC141, ADCY6, SPHKAP, NKX2-5, PKP2, TNNC1, B4GALNT3, MYL4, BMP5, CHCHD10,
TECRL, LAMB2, PCDH7, HCN4, PAM, SVIL, FILIP1, SLC4A3, XIRP1, TBX5, TNNI3K, FYCO1, MYL3, PTPN21, SRPX, SH3RF2, CDC42BPB, ECE1, CKMT2, TJP1, DCAF6, TNNT2, ATP2A2, TNNI1, HMX1

Set: Persistent truncus arteriosus
